histone H3K9 methyltransferase activity
Danio rerio, ZFIN single-gene phenotypes, by affected structure or process

Catalysis of the reaction: S-adenosyl-L-methionine + histone H3 L-lysine (position 9) = S-adenosyl-L-homocysteine + histone H3 N6-methyl-L-lysine (position 9). This reaction is the addition of up to three methyl groups to the lysine residue at position 9 of the histone H3 protein.

Identifier: GO:0046974
Synonyms: histone H3K9 methylase activity; histone lysine N-methyltransferase activity (H3-K9 specific); histone methylase activity (H3-K9 specific); histone methyltransferase activity (H3-K9 specific); histone-H3K9 methyltransferase activity
Parent terms: is a protein-lysine N-methyltransferase activity; is a histone H3 methyltransferase activity
Child terms with annotated genes: histone H3K9 monomethyltransferase activity (4)
Aspect: molecular function

Genes whose perturbation gives this phenotype (1):
- setdb2 (SET domain bifurcated histone lysine methyltransferase 2): (magnitude) WT + MO1-setdb2 ZDB-PUB-110128-11

Further genes annotated to more specific terms (4):
suv39h1a dnmt1 ehmt2 dnmt3bb.2
